Organism: Homo sapiens
Source: miEAA, miRTarBase mature

microRNAs (3):
hsa-miR-16-5p, hsa-miR-769-5p, hsa-miR-92a-3p

microRNA set: WDR18
